GO term: positive regulation of dopamine biosynthetic process
Species: Homo sapiens
Database: Gene Ontology annotations
Description: Any process that activates or increases the frequency, rate or extent of dopamine biosynthetic process.
Identifier: GO:1903181
Synonyms: positive regulation of dopamine anabolism; positive regulation of dopamine biosynthesis; positive regulation of dopamine formation; positive regulation of dopamine synthesis; up regulation of dopamine anabolism; up regulation of dopamine biosynthesis
Parent terms: is a positive regulation of biosynthetic process; is a positive regulation of dopamine metabolic process; is a regulation of dopamine biosynthetic process
Regulates: positively regulates dopamine biosynthetic process
Aspect: biological process
Evidence codes: IDA direct assay; IEA electronic annotation

Genes annotated directly (2):
- PARK7 (Parkinsonism associated deglycase): involved in, IDA PMID:19703902
- VPS35 (VPS35 retromer complex component): involved in, IEA
